GOBP_MITOCHONDRIAL_TRANSCRIPTION
Mus musculus, MSigDB 2026.2.Mm, GO biological process

mitochondrial transcription

Exact source: GO:0006390

Members (21):
Kat8, Kansl3, Slc25a33, Foxo3, Tefm, Prkaa1, Mrpl12, Mettl4, Mterf1b, Tfb1m, Tfb2m, Kansl1, Twnk, Mterf1a, Mterf2, Thap11, Tfam, Sirt3, Mterf3, Mtres1, Polrmt
